# Blurred Vision

Organism: Homo sapiens
Source: Harmonizome dataset DisGeNET Gene-Phenotype Associations
Set type: phenotype
Association: gene-phenotype associations curated from genetic association studies
Measurement: genetic association by data aggregation from genome-wide association and other genetic association studies

Lack of sharpness of vision resulting in the inability to see fine detail. (Human Phenotype Ontology, HP_0000622)

Genes (28):
RHO, MT-ND1, MT-ATP6, MT-CO1, MT-ND2, PRPH2, NDUFS2, HLA-A, APOA1, NLRP3, DBH, MT-ND4, MT-ND4L, HLA-DRB1, TACSTD2, MAPT, COL4A1, MT-CO3, NOP56, MT-ND5, ABCA1, MT-ND6, SCN9A, ATP1A2, KCNA1,
SLC12A3, MT-CYB, CLCNKB

Link: https://www.disgenet.org/browser/0/1/0/C0344232
